# Guillain-Barre syndrome

Organism: Homo sapiens
Source: Enrichr library Jensen DISEASES
Set type: genes associated with a disease
Resource: http://diseases.jensenlab.org/

Genes (13):
PMP2, NFASC, PES1, HSA-MIR-4717-5P, CD300LB, PMP22, SIGLEC7, GLDN, HSA-MIR-642B-5P, MAG, CD79A, HMGA2, CD1E
